Compound: PD230951
Species: Homo sapiens
Database: Probes & Drugs

Targets (5):
- ALDH1A1 (aldehyde dehydrogenase 1 family member A1): biochemical pActivity 5.4
- CYP1A2 (cytochrome P450 family 1 subfamily A member 2): biochemical pActivity 4.85
- POLB (DNA polymerase beta): biochemical pActivity 4.4
- CYP2C9 (cytochrome P450 family 2 subfamily C member 9): biochemical pActivity 5.0
- CYP2C19 (cytochrome P450 family 2 subfamily C member 19): biochemical pActivity 4.7
